Organism: Homo sapiens
Source: ChEA3 tissue library, circulatory
Content: genes co-expressed with the factor in samples of this tissue

Co-expressed genes (300):
UGT2B7 PAX2 USP43 TERT MNX1 LARGE2 LRRN4 LSR MANEAL ZIC2 ZBED10P CSPG5 FBXO2 S100A2 CD70 CAPSL NOTUM NEUROG2 RASGEF1C ARHGEF16 KRT8 CDC42BPG PHF21B AP1M2 C1QL1
C1QL4 SEPTIN14P12 RBM11 CA10 ADGRB1 TINAG LRTM2 MT1JP NETO1 MAD2L2 SPINT2 NBEAP3 KIAA0319 KREMEN2 VSTM1 IL22RA1 PDZK1IP1 HENMT1 PRSS22 PKP3 BRSK2 SLC48A1 PDZD4 KIF2C UCN2
BEGAIN MYBL2 RECQL4 CATSPERZ RHEBL1 ZBED2 LY6K RARRES2P6 NCOR1P1 KCTD14 H2AB3 INSM2 GALNT14 RIPK4 ENO1 CDT1 E2F1 PKMYT1 RAB19 GJB3 DDX27 CATSPERQ HMSD MCIDAS HOXD11
DLX1 CAMSAP3 TRAIP CYP4F29P OTX1 CLPSL2 FAM241B MAPK8IP2 NELFCD KHDC1L KRT32 RP11-501C14.7 KIRREL2 FBXL16 TMEM52 CCNO NMD3P1 GPRIN1 CLDN9 LHX1 CDRT15P10 CTSV E2F2 STRA13 FAHD2B
KISS1R GRIN2C PROC AC007325.4 RPS6KA1 RTN4R RAP1GAP FAM81A MT1E APOBEC3B CITED4 ACTR5 CNFN RIMS3 HUS1B HSD17B10 IFNLR1 GPRC5D HOXC13 UBE2S BAIAP2L1 TRIML1 LA16C-60H5.7 H2AB2 RBFA
NUDT1 CHMP1A TRIM7 MATN4 PRR5-ARHGAP8 WDR62 HNF1B GREP1 NCAPH2 PQBP1 ASPNAT XK BCL2L12 WFDC2 POU5F1 RP4-800M22.1 DBNDD2 SYP CYC1 GAD1 GPR3 RP13-726E6.2 SPDEF SLCO4A1 DRC10
DNAI1 GSS CLPTM1L NMU RIPPLY2 CDCA5 TRIP13 HMGB2P1 KRT16 BRD9 TMEM191B UBE2C NSUN5 DMKN TMEM89 C19orf33 TOMM40 ZNF593 RHOV PIMREG NRG2 AC016292.3 LBX1 SUV39H1 CRYBG2
B4GALNT1 RP1-34B20.4 DISP3 TUBB8P7 SFN GRB7 AKR7A3 FAM43B IRX2-DT SACK1B ADM5 ATAD3B PLEKHG4B TUBB8B AUNIP ELFN1 ITPKA CCNE1 PRKCZ SNRPB CDK5RAP1 ADRM1 EPHA6 CFAP73 SPMAP2
SPATA33 DLL3 COCH MT2A TK1 SYT8 CFAP144 HES6 HESX1 SERPINA6 PADI1 PDF MT1XP1 ACAA2 KRTAP2-4 DUSP9 DDR1 TIMM17B ORC1 MAP7 S100A6 SLC29A2 HMCES CORT MVD
OVOL2 ACOT1 RP11-109N23.6 CIB2 FAM156B LRRC61 H2AX ENTPD2 PAFAH1B3 PCNA PLP2 ZNF602P EGR4 SYNGR3 ACY3 TGFA PAQR4 IDH3B F8A1 CLDN1 ADORA1 BOP1 ATOH7 RRP1 OR2B6
GALR2 RHOF KLHDC4 RP11-22B23.1 CTNNBL1 MTG2 ROPN1L SHISA8 FAM209A CTAGE8 ATAD3A EVPL CDCA8 DDX19B KAAG1 HSPBP1 WWC1 CELSR2 TIGD3 SSTR5 FAM25A WRAP53 MST1R PPFIA3 COL26A1
KRT18 ABCC6P2 STK32C PRPF6 CDC20 F12 SMIM45 LLGL2 NFS1 NUP85 FOXRED1 RFC2 GJB7 ACD HSD11B2 SYNGR4 KCNK7 TUBB8 TTC9B MCM7 CCT5 SFMBT1 DDX11 GLTPD2 RRP9

Transcription factor: TP73 (tumor protein p73)
